# MP_ABNORMAL_EPIDERMAL_LAYER_MORPHOLOGY

Organism: Mus musculus
Source: MSigDB 2026.2.Mm, Mammalian Phenotype Ontology

any structural anomaly of the superficial epithelial portion of the skin

Members (272):
Abca12, Abhd5, Acer1, Acp2, Ahr, Akt1, Aldh3a2, Alox12b, Aloxe3, Ankrd1, Aox4, Apc, Asb1, Asl, Ass1, Atp2a2, Atr, Awat2, B4galt1, Bcl11b, Bdnf, Bivm, Blmh, Brca2, Brd4,
Card14, Cask, Casp14, Cav1, Cbs, Cd109, Cd34, Cd44, Cdk11b, Cdsn, Cers3, Cers4, Ces2f, Cfap53, Chuk, Cisd2, Cldn1, Cnot4, Col17a1, Col7a1, Crh, Cst6, Ctse, Ctsl, Cyld,
Cyp26b1, Cyp27b1, Cyp4f39, Cyp7a1, Dgat1, Dgat2, Dkc1, Dmkn, Dsc1, Dsg3, Dsg4, Dsp, Ebp, Eda, Edaradd, Egfr, Elovl1, Elovl3, Elovl4, Ercc2, Ercc3, Errfi1, Esr2, Evpl, Fa2h,
Fas, Fbxo11, Fermt1, Fgf10, Fgfr2, Flg, Foxn1, Foxp3, Frem1, Fst, Gab1, Gba1, Gja1, Gjb3, Gjb6, Gk5, Gli3, Gpx8, Grhl1, Grhl3, Gsdma3, Gt(ROSA)26Sor, Gtf2ird1, Hbegf, Hells,
Hoxa13, Hoxc13, Hr, Ifnlr1, Ift27, Igf1r, Ikbkg, Il17c, Il1rn, Il22, Il36rn, Ilk, Irf2, Irf6, Itgb2, Itgb4, Itgb5, Itih5, Itpa, Jag2, Jup, Kdf1, Keap1, Kl, Klf4,
Klk11, Kprp, Krt1, Krt10, Krt14, Krt16, Krt2, Krt36, Krt5, Krt6a, Krt6b, Krt76, Krt9, Lama3, Lamc2, Lbr, Lep, Lgr4, Lmna, Loricrin, Loxl2, Lrig1, Lrrc8a, Ly6a, Map3k1,
Map3k11, Mapk8, Mapk9, Mir205, Mkrn2, Morf4l1, Mpv17, Mpzl3, Mta2, Mysm1, N4bp1, Nacc2, Ncoa6, Neu1, Nfkbia, Nfkbiz, Nin, Nipal4, Nr1h2, Nsdhl, Nsun2, Ntmt1, Paqr3, Pbk, Pdgfra,
Pkp1, Pkp3, Pla2g4e, Plcd1, Plcl1, Plec, Plod3, Pnpla1, Porcn, Pou2f3, Pou3f2, Ppara, Ppard, Ppp1r13l, Ppp2r5a, Prkca, Prkch, Prss8, Psmb10, Pstpip2, Ptch2, Ptges3, Ptgs1, Ptgs2, Pthlh,
Rabgef1, Raf1, Rag1, Rarg, Rassf9, Rela, Relb, Rgn, Rhbdf2, Ripk4, Rock1, Runx2, Rxra, Sav1, Sbsn, Scd1, Scd2, Scg5, Sdr9c7, Sfn, Sgk3, Sgpp1, Sh3bgrl3, Sharpin, Shh,
Skint2, Slc27a4, Slc30a4, Slc9a1, Slurp1, Slurp2, Smn1, Snap29, Socs1, Sox21, Sp6, Spink5, Sqstm1, St14, Stard7, Stat6, Sufu, Svep1, Syne2, T, Tars1, Tbk1, Ten1, Tgm1, Tmem79,
Tmpo, Tmprss13, Tnfaip3, Traf3ip2, Trp63, Trps1, Trpv3, Ttc7, Tuft1, Twist2, Ube2w, Uros, Vcan, Vdr, Wdr1, Xpa, Xpc, Zdhhc13, Zdhhc2, Zdhhc21, Zfp750, Zmpste24

Exact source: MP:0001216
